# very-long-chain (3R)-3-hydroxyacyl-CoA dehydratase activity

Organism: Xenopus laevis
Source: Gene Ontology annotations
Aspect: molecular function
Evidence codes: IEA electronic annotation

Catalysis of the reaction: a very-long-chain (3R)-3-hydroxyacyl-CoA = H2O + a very-long-chain (2E)-enoyl-CoA. This reaction is the third (dehydration) step of the four-step fatty acid elongation cycle in the endoplasmic reticulum that extends fatty acids of C-16 or longer with an additional 2-C unit.

Genes annotated directly: enables, IEA (6):
- hacd4.L (3-hydroxyacyl-CoA dehydratase 4 L homeolog)
- hacd2.S (3-hydroxyacyl-CoA dehydratase 2 S homeolog)
- hacd3.L (3-hydroxyacyl-CoA dehydratase 3 L homeolog)
- hacd3.S (3-hydroxyacyl-CoA dehydratase 3 S homeolog)
- hacd1.L (3-hydroxyacyl-CoA dehydratase 1 L homeolog)
- hacd1.S (3-hydroxyacyl-CoA dehydratase 1 S homeolog)

Identifier: GO:0102158
Synonyms: very-long-chain 3-hydroxyacyl-CoA dehydratase activity
Parent terms: is a (2E)-enoyl-CoA hydratase activity
